Set: PLEK2
Species: Homo sapiens
Database: Enrichr library Enrichr Submissions TF-Gene Coocurrence
Set type: genes that most often occur with a transcription factor in gene lists submitted by users
Resource: http://amp.pharm.mssm.edu/Enrichr

Genes (299):
ABCC3, ADGRG1, ADM, ADORA2B, ADRB2, ALDH1A3, AMIGO2, ANGPTL4, ANK1, ANLN, ANO1, ANPEP, ANXA1, ANXA2, ANXA3, AQP1, AREG, ARHGDIB, ASNS, ATF3, ATP1B1, AURKA, AURKB, BCL3, BHLHE40,
BIRC3, BIRC5, BLVRB, C3, CA2, CAPG, CAV1, CCL2, CCL20, CCN1, CCN2, CCNA2, CCNB1, CCND1, CD44, CD55, CD9, CDA, CDC20, CDC6, CDCA7, CDCP1, CDH1, CDK1, CDKN1A,
CDKN3, CELSR1, CENPF, CEP55, CHEK2, CLDN1, CLDN4, CLU, COL1A1, COL4A1, COL4A2, COL5A1, CPA4, CSTB, CTSC, CXCL1, CXCL10, CXCL2, CXCL8, CYP1B1, DDIT4, DDR2, DHRS3, DKK1, DLC1,
DLGAP5, DSC2, DSP, DUSP1, DUSP4, DUSP5, DUSP6, EDN1, EFEMP1, EGLN3, EGR1, EMP1, ENC1, EPCAM, EPHA2, EREG, ERRFI1, F2RL1, F3, FABP5, FANCA, FERMT1, FGFBP1, FHL2, FLNB,
FN1, FOS, FOSL1, FSCN1, FST, G0S2, GBP2, GDF15, GJB2, GMPR, GPAT3, GPRC5A, HBEGF, HMOX1, HOOK1, HOOK2, HTRA1, ICAM1, ID1, ID3, IER3, IFI27, IFI44, IFIT1, IFIT2,
IFIT3, IFITM1, IGF2BP2, IGFBP3, IGFBP4, IGFBP6, IL1A, IL1B, IL6, IL7R, INHBA, IRF6, ISG15, ISG20, ITGA2, ITGA3, ITGA5, ITGA6, ITGB4, JUN, JUNB, KCNN4, KIF11, KLF4, KLF5,
KRT18, KRT19, KRT7, KRT8, LAD1, LAMA3, LAMB3, LAMC2, LCN2, LGALS1, LGALS3, LGALS3BP, LIF, LIPG, LMNA, LOX, LOXL2, LRIG1, LTBP2, MALL, MAPK13, MCM2, MELK, MELTF, MGLL,
MICAL2, MKI67, MLF2, MMP1, MMP9, MPZL2, MRTFA, MT2A, MYBL2, MYC, MYOF, NCAPG, NCOA3, NDRG1, NIBAN1, NQO1, NT5E, NUPR1, OASL, ODC1, PBK, PCDHB16, PDZK1IP1, PERP, PGF,
PHLDA1, PHLDA2, PLAC8, PLAT, PLAU, PLAUR, PLK1, PLOD2, PMAIP1, PMEPA1, PODXL, POLR1G, PPARG, PRC1, PRG2, PRKCSH, PRNP, PROCR, PTGES, PTGS2, PTP4A3, PTTG1, PXDN, RAC2, RGS2,
RRM2, RSAD2, S100A10, S100A14, S100A16, S100A4, S100A6, S100A9, SDC1, SDC4, SELENBP1, SEMA7A, SERPINB2, SERPINB8, SERPINE1, SERPINE2, SFN, SGK1, SLC16A3, SLC20A1, SLC2A1, SLC7A11, SLC7A5, SLPI, SMIM29,
SMOX, SNCA, SOAT2, SOCS3, SOX9, SPHK1, SPP1, SQOR, ST14, STEAP1, SULF2, TACSTD2, TAGLN, TAGLN2, TENT5C, TFRC, TGFBI, TGM2, THBD, THBS1, TIMP1, TINAGL1, TK1, TM4SF1, TMEM158,
TNC, TNFAIP2, TNFAIP3, TNFRSF12A, TNFRSF21, TNS1, TOP2A, TPM1, TPX2, TRAF3, TRIB3, TRIP13, TSPAN8, TUBA4A, TUBB2A, TUBB6, TUFT1, TXNIP, UBE2C, UHRF1, UPP1, VCAN, VSIG2, XK
